Gene set: dysgammaglobulinemia
Species: Homo sapiens
Database: Harmonizome dataset DISEASES Text-mining Gene-Disease Association Evidence Scores
Description: A selective immunoglobulin deficiency disease that is caused by a reduction in some types of gamma globulins. (Human Disease Ontology, DOID_11702)
Set type: disease
Association: gene-disease associations from automated text-mining of biomedical literature
Measurement: association by text-mining

Genes (32):
SH2D1A, LY9, CD84, CD79A, MAGT1, STXBP2, AHRR, CORO1A, SERPINA4, RAET1E, STX11, IKBKG, LYST, UNC13D, CR2, RAB27A, BTK, CD8B, RFXANK, IL21, XIAP, CFP, CD27, RAG2, CD40LG,
MAG, IL2, CD4, GLS2, TLR7, CD276, CR1
